peptide hormone secretion (GO:0030072)
Homo sapiens, miEAA, GO Annotations indirect mature

microRNAs (70):
hsa-miR-4768-5p, hsa-miR-98-5p, hsa-miR-3666, hsa-miR-33a-5p, hsa-miR-124-3p, hsa-miR-759, hsa-miR-4727-5p, hsa-miR-450b-5p, hsa-miR-5001-3p, hsa-miR-1294, hsa-miR-520d-5p, hsa-miR-301a-3p, hsa-miR-7154-5p, hsa-miR-130a-3p, hsa-miR-524-5p, hsa-miR-1279, hsa-miR-155-5p, hsa-miR-4328, hsa-miR-6817-5p, hsa-let-7c-5p, hsa-miR-454-3p, hsa-miR-648, hsa-miR-3606-3p, hsa-let-7a-5p, hsa-miR-202-3p,
hsa-miR-513a-3p, hsa-miR-664a-3p, hsa-let-7b-5p, hsa-miR-301b-3p, hsa-miR-199a-5p, hsa-miR-3927-3p, hsa-miR-4710, hsa-miR-4769-3p, hsa-miR-6833-3p, hsa-let-7i-5p, hsa-let-7g-5p, hsa-miR-125a-5p, hsa-miR-6831-5p, hsa-miR-1-3p, hsa-miR-6074, hsa-miR-130b-3p, hsa-miR-6800-5p, hsa-miR-33b-5p, hsa-miR-379-5p, hsa-miR-8063, hsa-miR-4295, hsa-miR-19a-5p, hsa-miR-19b-2-5p, hsa-miR-3680-3p, hsa-miR-6728-3p,
hsa-miR-1298-5p, hsa-miR-4458, hsa-miR-605-5p, hsa-miR-513c-3p, hsa-miR-3529-5p, hsa-miR-433-3p, hsa-miR-557, hsa-let-7f-5p, hsa-miR-507, hsa-miR-6809-3p, hsa-miR-670-3p, hsa-miR-4668-3p, hsa-miR-3191-5p, hsa-miR-4500, hsa-miR-4282, hsa-let-7e-5p, hsa-miR-19b-1-5p, hsa-let-7d-5p, hsa-miR-8060, hsa-miR-6738-3p
